GO Cellular Component 2018
Organism: Drosophila melanogaster
Source: FlyEnrichr
Each entry lists genes annotated to a Gene Ontology cellular component.

Septin5, Septin4, Septin2, Septin1, pnut (septin filament array (GO:0032160))
SmD1, snRNP-U1-C, U2af50, snRNP-U1-70K, LS2, Prp39, SmD3 (commitment complex (GO:0000243))
rump, sip1, CG9667, Brr2, CG12343, crn, fand (post-mRNA release spliceosomal complex (GO:0071014))
CG8531, QIL1, CG43327, CG43328, CG14929 (MICOS complex (GO:0061617))
ort, HisCl1, Best2, Best1, Best4, Best3 (chloride channel complex (GO:0034707))
SmD1, SmB, Prp31, SNRPG, SmE, SmD3 (U4 snRNP (GO:0005687))
CG18178, tho2, Hpr1, tex, thoc7, thoc5 (THO complex part of transcription export complex (GO:0000445))
Grip75, Grip84, Grip163, Grip91, t-Grip91, Grip128, t-Grip84 (spindle pole body (GO:0005816))
Tudor-SN, vig, Fmr1, AGO2, bel, r2d2, Dcr-1, Dcr-2 (RNAi effector complex (GO:0031332))
AP-1-2beta, Hip1, VAChT, AP-2alpha, CG8176, AP-2mu, AP-2sigma (clathrin coat of endocytic vesicle (GO:0030128))
Rab3GAP1, ninaE, rdgB, Xport-B, Arr2 (endoplasmic reticulum subcompartment (GO:0098827))
CG2246, Prps, Pfk, Ask1, png, plu, gnu (transferase complex, transferring phosphorus-containing groups (GO:0061695))
HDAC1, Mi-2, MEP-1, simj, Caf1-55, MBD-like, MTA1-like (CHD-type complex (GO:0090545))
psidin, Naa15-16, Naa35, Naa30A, Naa20A, vnc, san (N-terminal protein acetyltransferase complex (GO:0031414))
fwe, amx, nompC, PGRP-LC, egr (spanning component of membrane (GO:0089717))
Zasp52, Tm1, Ilk, Zyx, flr, bnk (actomyosin (GO:0042641))
Zasp52, Tm1, Ilk, Zyx, bnk (contractile actin filament bundle (GO:0097517))
mof, mle, msl-1, TrxT, msl-3, msl-2 (sex chromosome (GO:0000803))
Vha44, Vha55, Vha68-1, Vha68-2, VhaSFD, Vha14-1, Vha36-1, Vha26 (proton-transporting V-type ATPase, V1 domain (GO:0033180))
eIF1A, eIF2beta, eIF1, eIF2gamma, eIF3h, eIF2alpha (translation preinitiation complex (GO:0070993))
